Organism: Homo sapiens
Source: Harmonizome dataset CCLE Cell Line Gene Expression Profiles
Set type: cell line
Association: gene-cell line associations by differential expression of gene across cell lines
Measurement: gene expression by microarray

High expression (538):
CLEC5A, LPO, CYP46A1, CEACAM4, LILRA3, RNASE3, LOC100506374, LYG2, PRSS37, SIGLEC1, PNPLA1, MCEMP1, RGL4, ZNF230, KCNE1, TBXAS1, TTTY14, LGALS12, SPRYD7, CD33, LILRA2, MTMR6, TREML4, NSUN5, TSPAN16,
AIF1, MS4A7, VSIG4, NLRP12, PLB1, MS4A14, CLEC4D, SIGLEC11, CD69, C1orf162, TNFSF13B, CLEC2B, RNF6, TSPOAP1, RETN, RNASE2CP, CLEC12A, CEACAM3, ALOX5AP, SAP18, CAMP, PSMC2, CCT6B, NSUN5P1, EXOSC8,
PCDH12, SIGLEC16, SLAMF8, PROX2, TREM2, GGACT, UPB1, COMMD6, CCL23, GPBAR1, MNDA, NTNG2, ARRB2, MTIF3, TRBV7-3, AZU1, LINC00477, CC2D2B, RFXAP, GFI1, NEK3, IL17D, N4BP2L2, TGDS, GPR61,
FPR2, TMEM80, TSC22D1-AS1, MICU2, FBXO4, PRAM1, LILRA1, SEL1L2, SIRPB2, COMMD3, TWF2, FBXO15, RIPK3, ALG5, TRAV22, GHRL, RGS18, ZNF541, RNASE2, CPSF3, SUCNR1, HCST, COMMD8, CFD, INTS6-AS1,
RXFP2, CDADC1, TMEM266, SIGLEC17P, CD163, CX3CR1, SIGLEC5, PSMA2, RNASEL, RAB29, SIRPD, CST7, FCER1G, TRIM21, DYNLT5, KCNMB1, FOLR3, CTSG, GPR84, GPR34, HACD4, HEATR9, WDR41, UBAC2, ESD,
TMEM229B, EXOC4, TMBIM4, PNP, IL22RA2, ARMH1, WDR49, TRAV36DV7, PSMA5, SPATA9, UPP2, ZNF277, TIPE2, FCGRT, DEFA4, TENT5A, HSD11B1, MYCBP2, HOXA6, PILRA, P2RY13, LRMDA, PPBPP2, ITGB2, ECH1,
SAG, ABHD14A, SFMBT2, RASSF4, B4GALNT3, CXCR2, HP, AMPD3, RNASEH2B, C3AR1, OLIG1, MIR4500HG, GPR83, RFLNB, SPAG6, SERPINB8, LOC339685, MOSPD3, TPP2, SUPT20H, FBXL3, TRPC7, SLC25A40, BPESC1, ITIH4,
ITGAM, SRSF7, VIT, OR8G1, IL18RAP, ADAMDEC1, TRAPPC6A, SEC16B, INTS6, PIWIL4, KCNIP2, SHKBP1, ADGRG3, LECT2, SLC2A9, PARP8, ITGB1BP1, CAT, CALHM6, NINJ2, OSCAR, LOC100507557, OAZ1, CEBPA, ARPC5,
RCHY1, CLEC12B, GABRG1, SERPINB10, MTRF1, AGGF1, LILRB2, STAR, KRTAP1-3, TUBGCP3, TFEC, ZNF788P, AZI2, THBS4, CD300LF, NEBL, SULT1A1, ABHD13, ZFY-AS1, BIN2, SH3BGRL, FRY-AS1, ZNF438, SPNS3, GBP5,
GSG1, ANKRD45, APOBEC3A, DCANP1, CCL5, PDE6H, LST1, MS4A6A, LOXHD1, ZNF137P, RASA3, FAM124A, MAU2, NAA16, IGFLR1, RILPL2, MKRN1, ZNF564, TSLP, LAIR1, MADCAM1, IPCEF1, LMO2, LOC100505658, TMEM170B,
ADORA3, SH2D4B, HOXA5, ELOVL3, KRTAP13-1, AKIP1, NKG7, MS4A3, ARMC2, FCAR, UBA52, ALAS1, PSTPIP1, FFAR2, HNMT, CLEC4E, LOC100286925, SLC35B4, RTN2, CFP, INKA1, ZKSCAN5, AFG1L, ELF1, NXT2,
SYTL1, SWSAP1, LYSMD2, RBM26, SLC22A15, RTN4RL2, BPI, TPP1, TYROBP, IL17RA, FLJ25758, CPSF4, SHLD1, LINC02880, ZFAND2B, TBC1D5, CACNA2D3, PARVG, DUS4L, CLEC4G, CCDC159, RFX2, STAMBP, LAT2, NRGN,
FBXO24, C5AR1, C2orf68, LIPT1, IFRD1, LOC100129034, IRGM, CSF3R, NME8, LOC400099, TRPC2, IKBKE, FMC1, BCKDHA, CTBS, MATK, INSL5, HDDC3, PCYOX1L, ELANE, PRTN3, NAA38, CPAP, LOC81691, S100A8,
LTC4S, HSPBAP1, SAMTOR, PYCARD, TAS2R13, FRMD3, ZNF333, MYCBPAP, SREK1IP1, FUT4, EAF2, LOC283887, TIFAB, IL18BP, ZNF763, CSF1R, DCSTAMP, C11orf21, TMCO4, SLC66A3, SLC11A1, NUDT7, TRIQK, IL9, ATG4C,
NFAM1, PPA2, ZNF280D, CBLL1, RSBN1L, NXF3, BET1, ITGAX, COG6, ZNF627, VPS36, ADCY4, PPP1R35, CCDC163, CDC16, COG5, PIK3CG, ERCC1, MYO1F, ICAM3, CEBPE, FLRT1, ARHGEF6, RDM1, FPGT,
MRPL57, CTNNBIP1, LYST, HAL, MAN2B1, ORM1, ZNF575, NCKAP1L, CSGALNACT2, CPQ, NAGA, PET100, C22orf42, GANC, DNAJC1, CCR2, TNFSF14, GPR18, ORM2, SERPINI2, SPACA7, LOC284648, CD1D, CARD8, MITD1,
TRIM14, MSANTD4, GAPT, IL6R, OSTF1, TRIM4, CPNE2, IFT27, ZNF227, DDX53, PXK, POMP, CLECL1, CLEC4C, CASP1, CCL7, CDH20, PNLDC1, RAB27A, COPG2, MAPK14, DOK1, GPR88, XAF1, NDUFA5,
CYTH4, APH1B, RGS19, RASAL3, DENND10P1, MLKL, PCCA, P2RX1, DIS3, CHI3L1, IRF5, TMEM216, NOBOX, DOCK8-AS1, LOC374443, ZNF852, VRK3, NBPF3, LPAR4, PHF11, PPIL3, KBTBD11, DCLK3, ENTPD1, TSHZ3,
TEX30, RCBTB2, MED4, CCDC146, ACP3, TLR8, REXO6P, ZNF70, ZNF700, RBM26-AS1, GIMAP1, HCK, GLIPR2, PSPC1, UTP14C, MAPDA, ATP8B4, OLA1, VWA8, SACM1L, EEF1AKMT1, LOC339593, ARHGAP45, CRNDE, C16orf54,
IDO2, MGAM, EPOR, LOC100505716, VSIR, POC5, ZNF93, PROSER1, HEXB, NME6, LACC1, ATXN7L1, PRDX5, LTF, NIPSNAP3B, LYZ, CD93, NPY4R, AFM, HOXA7, JDP2, STAC3, GPR22, C1QC, OBI1,
NLRP3, RASGRP4, CCRL2, ACTMAP, OARD1, FLT3, EDDM3B, KCNJ5-AS1, MPO, CD300LD-AS1, SYPL1, RHOG, GABRG2, NXPE3, SPANXA2-OT1, LTB4R, IFI27L1, LOC100505555, GRN, CEP41, DCAF12, C5orf47, ORC5, COG3, TAGAP,
DNAAF6, THEMIS2, CCNH, N4BP2L1, ANKFN1, ASIC3, CD244, CYBB, SIGLEC10, DRC8, MZT2B, POMK, PMPCB

Low expression (227):
MFN1, DNAAF5, CFAP107, CYFIP1, BBS7, ADNP2, USP45, GGH, GARRE1, THAP4, CLCN3, STAU1, CCNC, PELI1, FAM24B, N4BP3, HBM, ATG16L1, MORN4, USP46, NPEPPS, NAXD, MAFK, LRRC47, KDELR2,
VCP, FKBP14, ATG14, TBC1D9, LOC100507283, WIPI2, DAG1, PLEKHA8, ANXA5, USP53, ATP11B, NIPA1, INTS1, EIF3B, SUN1, KLK6, STX1A, UBFD1, EIF2AK1, HOMER1, PSMD1, TRIP12, MBIP, KCTD3, SLC37A3,
CYP4F22, PURA, PSMG3, LZTFL1, KIF3B, SPIRE1, SGPP1, FCHO2, HACD3, RALGPS2, SMARCA5, NSMF, LOC100506207, YWHAZ, SNX25, TMEM106B, PURB, USP42, MAP3K20-AS1, B4GALNT4, CEP104, MAP3K20, RAC1, LRP6, KBTBD2,
CHP2, FOXK1, CCDC50, TMEM248, NAF1, PLEKHA1, FBXL18, DNM3OS, STK25, SMAD5, HAS1, KCTD21, SESTD1, RAPH1, ATIC, GOLIM4, FLOT1, TERB1, SENP3, ABCE1, CDC42BPA, ZC3H12C, ILKAP, HIBADH, ZMAT3,
SENP2, SPG7, CRK, MARCHF6, CTBP2, PSMB5, GET4, MALSU1, RP9P, PYCR1, ZNF12, SYNE2, ITPRIPL2, CUL3, TYW1, SEPTIN7, TTC12, PNPLA6, RND2, CASQ2, INTS15, RPL23AP32, URB1-DT, TRA2A, SLC25A4,
CDK16, COPS9, COXFA4, LRRC49, AGAP3, SNX8, FAHD1, AVL9, HSPA8, DRG2, TMEM54, PBK, ZNF605, CCDC47, TIGD1, ZNF721, UBE3C, JMY, ARMC9, OSBPL11, ANKIB1, IFTAP, IGF2BP3, ASTN2, SPRED1,
MTX3, MYADML2, SMAD1, MFF, DMWD, PPP1R13B, CCM2, RILPL1, KIF16B, RND3, MAGEF1, OSBPL1A, FREY1, ZDHHC4, TBC1D12, MYPN, UTP20, ARHGEF12, GIGYF2, CCDC127, SLC26A11, IPO4, H1-8, SGCB, DTX1,
IFT54, CCDC89, MPZL1, CMTM1, PLXNA1, SHBG, P4HA2, NAT2, EXT1, SLC44A4, MRPL44, S100G, UNKL, FBXO21, YBX3, HSBP1L1, DVL1, SNTB2, CDC42BPB, SGSH, SS18, PON2, CKAP4, FNBP1L, LOC100505835,
ACOT7, GALR1, FGD6, UBE4B, MAP3K14, CTPS2, ANLN, KLHL31, OSCP1, ZNF891, HLA-DQA1, AGAP1, SAMD8, SLC18B1, KLHDC8B, FASTKD4, ZNF205, NDUFA10, ITGB5, AGO1, HEXIM1, SNX13, UAP1, SH3BP4, EPS8,
H2BC5, FOXA3

Set: P31FUJ
